Organism: Danio rerio
Source: Gene Ontology annotations
Aspect: biological process
Evidence codes: IBA biological aspect of ancestor

Genes annotated directly (3):
- adss1 (adenylosuccinate synthase 1): involved in, IBA
- adss2 (adenylosuccinate synthase 2): involved in, IBA
- nt5c2b (5'-nucleotidase, cytosolic IIb): involved in, IBA

Further genes annotated to more specific terms (8):
- adsl (adenylosuccinate lyase)
- ampd2a (adenosine monophosphate deaminase 2a)
- ampd2b (adenosine monophosphate deaminase 2b)
- ampd3a (adenosine monophosphate deaminase 3a)
- paics (phosphoribosylaminoimidazole carboxylase, phosphoribosylaminoimidazole succinocarboxamide synthetase)
- pfas (phosphoribosylformylglycinamidine synthase)
- prtfdc1a (phosphoribosyl transferase domain containing 1a)
- si:dkey-261j15.2 (si:dkey-261j15.2)

GO term: IMP metabolic process
The chemical reactions and pathways involving IMP, inosine monophosphate.
Identifier: GO:0046040
Synonyms: IMP metabolism
Parent terms: is a purine ribonucleotide metabolic process; is a purine ribonucleoside monophosphate metabolic process
Child terms with annotated genes: IMP biosynthetic process (8)
